Organism: Homo sapiens
Source: Enrichr library Rare Diseases AutoRIF Gene Lists
Set type: genes associated with a disease
Resource: https://amp.pharm.mssm.edu/geneshot/

Genes (272):
KLRK1, HLA-DQA1, BRAF, CD2, TLE5, CFLAR, FLI1, SARAF, NODAL, SMAD3, MYC, EZH2, MVP, TG, GALT, ABO, MTOR, EGFR, MARCO, FEV, STAT3, MAL, TAT, CD4, NUCLEOLIN,
CDK2, IL10, TGFB1, CIC, CIITA, ANGPT1, BCL7A, FCN2, CDA, CD33, PTPN6, FAS, ADM, SRL, MOK, AHR, F7, TET2, B2M, JAK2, CD52, CXCL9, MOS, AGER, CAST,
CLEC4C, CCL22, GAPDH, LIF, PAM, CD40, KMT2D, IL4, PAFAH1B2, KIT, CDKN1A, STAT4, MICA, CREBBP, EVL, TBX3, C3, SYK, HMOX1, APC, CD14, SDC1, IL27, CD7, ERAS,
IL15, CCNB1, PRDM1, POMC, CPE, CD163, POLE, SKP2, TPO, SCT, BCL2L11, CCR7, ELL, RHO, IL6, IGHV4-39, PDCD1, CD79A, PTEN, DAPK2, CXCR4, ZDHHC14, IRF4, KDM6B, IKZF3,
FOXP1, SAMTOR, EPO, MYD88, NRM, ITCH, HLA-B, RECK, MPL, PAX5, MUM1, JUNB, ETS1, RPL22, CRP, SRC, MCC, CD34, FOXP3, CSF3R, CD27, EMB, ARID2, IKZF1, IL2,
HDC, XIAP, TNN, CCR4, RHOH, CD6, CASP8, CST3, MUC1, BIRC5, EIF4EBP1, CD19, SOCS3, NCR1, AFP, CDKN2A, SLAMF7, BAD, DCC, DLD, HP, PSRC1, RASSF1, GEM, XBP1,
CYBB, CD44, RELB, SLC11A1, PKD2, GALE, C4B, DNMT3A, BCL2, ARHGEF1, PTS, CARD11, HTRA2, CD46, CR2, BCL6, CISH, DAP, CAD, ARC, MMP9, CD79B, CCL2, POLI, CD38,
VEGFA, MPO, CAPS, SOCS1, PKHD1, CR1, CYP3A4, SH2D1A, ARID1B, TNFRSF4, MASP2, CD2AP, HLA-A, CD9, ALK, HLA-DRB1, CXCL10, OLAH, PML, FLT3, KMT2C, HBA1, CD68, BCL11A, MIP,
FADD, TNF, TP53, OSCAR, LPL, CTLA4, STAT1, IL3RA, ELN, PIGA, IL12B, CD86, HGF, EBI3, CCL3, RELT, LGALS1, CASP3, CD22, CASP9, VIT, TERT, POR, MICB, MAK,
PAPPA, MVD, IL2RA, FH, GZMB, CYP3A5, ATM, RAN, PDC, ASL, PRAME, HLA-E, PIM1, PLAT, REN, CHIA, NCR3, TRAF1, MKI67, REL, CD24, GAN, ATXN1, CD28, PARP1,
ABL1, TNFSF10, OPTN, KLRC2, CCL4, IFNG, EFS, MED12, MBP, ANGPT2, BCR, F10, ACR, MGMT, PLK1, MSC, PMS2, RELA, CD5, PCNA, KY, CD99

Set: Post-transplant lymphoproliferative disease
